RAD51 (Homo sapiens): relations recorded in curated interaction databases

RAD51 interacts with A1BG (BIND) [PMID 15123651]; ABL1 (IntAct/BioGRID/HPRD) [PMID 9461559, 10212258, 19427856, 21653319]; ABRAXAS1 (IntAct) [PMID 17525340]; ACTB (IntAct) [PMID 19338310]; ACTR8 (BioGRID) [PMID 29759113]; AGO2 (BioGRID) [PMID 26822153, 28973861]; AICDA (BioGRID) [PMID 23277564]; ARID2 (BioGRID) [PMID 28381560]; ATM (BioGRID/HPRD) [PMID 10212258]; ATRX (BioGRID/HPRD) [PMID 9321665, 10851248, 12205100, 12750285, 15466868, 16990250 and 5 more]; BABAM2 (BioGRID) [PMID 14636569]; BARD1 (IntAct/BioGRID) [PMID 14636569, 25252691, 28976962, 31270457, 32347575]; BCCIP (BioGRID/HPRD) [PMID 15713648, 27694622]; BCR (BioGRID) [PMID 21653319]; BLM (BIND/IntAct/DIP/BioGRID/HPRD) [PMID 11278509, 11309417, 12606585, 15064730, 17984114, 18562274 and 3 more]; BRCA1 (BIND/IntAct/DIP/BioGRID/HPRD) [PMID 9008167, 9774970, 11498787, 14636569, 17302439, 19369211 and 11 more]; BRCA2 (BIND/IntAct/DIP/BioGRID/HPRD) [PMID 9126738, 9405383, 9523196, 9560268, 9774970, 9811893 and 56 more]; BRCC3 (BioGRID) [PMID 14636569]; BRD9 (BioGRID) [PMID 32457312]; BRIP1 (IntAct/DIP) [PMID 19369211]; CAB39 (IntAct/BioGRID) [PMID 17353931]; CASP3 (IntAct/BioGRID/HPRD) [PMID 10082566, 25241761]; CASP7 (HPRD) [PMID 10998058]; CASP8AP2 (BioGRID) [PMID 35061896]; CBX4 (IntAct/BioGRID) [PMID 26496610].
RAD51 interacts with CCND1 (BioGRID) [PMID 21654808]; CDC42 (IntAct/BioGRID) [PMID 26496610]; CDC73 (IntAct/BioGRID) [PMID 26496610]; CDH11 (BioGRID) [PMID 35831314]; CDH13 (IntAct/BioGRID) [PMID 25640309]; CEBPB (BioGRID) [PMID 16511829]; CHD3 (IntAct/BioGRID/HPRD) [PMID 16169070]; CHEK1 (BIND/IntAct/BioGRID/HPRD) [PMID 15665856, 22665067]; CIT (BioGRID) [PMID 28199840]; CRYAA (BioGRID) [PMID 24453475]; CSNK2A1 (BioGRID) [PMID 22325354]; CSNK2B (IntAct/BioGRID) [PMID 25640309]; CST6 (IntAct/BioGRID) [PMID 25640309]; CSTA (IntAct/BioGRID) [PMID 24981860]; CTBP2 (BioGRID) [PMID 30585266]; CTCF (BioGRID) [PMID 28973861]; CXXC4 (IntAct/BioGRID) [PMID 26496610]; DCD (IntAct/BioGRID) [PMID 24981860]; DDB2 (BioGRID) [PMID 31541611]; DMC1 (IntAct/BioGRID/HPRD) [PMID 10562567, 15489243, 17541404, 26186194, 28514442, 33961781]; DNA2 (IntAct/BioGRID) [PMID 28514442]; DNAJA3 (BioGRID/HPRD) [PMID 11005857]; DONSON (IntAct) [PMID 32769987]; DSG1 (IntAct/BioGRID) [PMID 24981860]; DSP (IntAct/BioGRID) [PMID 24981860].
RAD51 interacts with DUSP21 (BioGRID) [PMID 27432908]; E2F1 (BIND) [PMID 12629508]; EHMT2 (BioGRID) [PMID 28698370]; EIF2D (IntAct/BioGRID) [PMID 17353931]; ENAH (BioGRID) [PMID 21398369]; EP400 (BioGRID) [PMID 23266955]; ERCC2 (BioGRID/HPRD) [PMID 12359753, 18597777]; ERCC5 (BioGRID) [PMID 26833090]; ESR1 (BioGRID) [PMID 25499220]; EVL (IntAct/BioGRID) [PMID 19725871, 21398369]; FABP5 (IntAct/BioGRID) [PMID 24981860]; FANCA (BioGRID) [PMID 28215707]; FANCD2 (BioGRID/HPRD) [PMID 12239151, 25893307, 27694619, 30818369, 31180492]; FANCI (BioGRID) [PMID 27694619]; FANCM (IntAct) [PMID 32769987]; FBH1 (BioGRID) [PMID 23393192, 24108124, 25585578]; FIGNL1 (IntAct/BioGRID) [PMID 23754376, 28514442, 29608566, 33961781]; FIRRM (BioGRID) [PMID 29608566]; FLNA (BioGRID) [PMID 20305393, 27391408]; FSBP (BioGRID) [PMID 10851248, 16428451, 18718930]; GINS1 (IntAct) [PMID 32769987]; GMEB1 (BioGRID) [PMID 35061896]; GOLGA6L2 (BioGRID) [PMID 33961781]; GRB2 (BioGRID) [PMID 31320611]; H1-2 (IntAct/BioGRID) [PMID 24981860].
RAD51 interacts with H2AX (IntAct/BioGRID) [PMID 10959836, 21317870, 22193777, 28190324, 28796254, 29499138 and 2 more]; H2BC3 (BioGRID) [PMID 34768043]; HASPIN (BioGRID) [PMID 33961781]; HDAC1 (BioGRID) [PMID 34709266]; HDLBP (IntAct) [PMID 33941620]; HECTD1 (BioGRID) [PMID 33961781]; HID1 (HPRD) [PMID 10562567]; HMG20A (IntAct/BioGRID) [PMID 26496610]; HMGXB4 (IntAct/BioGRID) [PMID 26496610]; HNF4A (BIND) [PMID 14988562]; HNRNPA2B1 (BioGRID) [PMID 22863883]; HNRNPC (BioGRID) [PMID 23585894]; HSF2BP (BioGRID) [PMID 33961781]; HSFY1 (IntAct/BioGRID) [PMID 28514442]; HSFY2 (IntAct/BioGRID) [PMID 28514442]; HSP90AA1 (IntAct/BioGRID) [PMID 25640309]; HSPA8 (BioGRID) [PMID 33961781]; IGBP1 (IntAct/BioGRID) [PMID 26496610]; IL24 (IntAct/BioGRID) [PMID 25640309]; INO80 (BioGRID) [PMID 29759113]; IRS1 (BioGRID/HPRD) [PMID 14559999]; ITIH5 (IntAct/BioGRID) [PMID 25640309]; KDM1A (BioGRID) [PMID 34709266]; KEAP1 (BioGRID) [PMID 22331464]; KHDC1 (BioGRID) [PMID 33961781].
RAD51 interacts with KIF21A (IntAct/BioGRID) [PMID 26496610]; KRT38 (BioGRID) [PMID 33961781]; LINC01588 (BioGRID) [PMID 33961781]; LMNA (IntAct) [PMID 22193777]; LMNB1 (BioGRID) [PMID 28613254]; LNX1 (BioGRID) [PMID 29121065]; LRATD2 (IntAct/BioGRID) [PMID 25640309]; LRP8 (IntAct/BioGRID) [PMID 26496610]; MAP1LC3A (BioGRID) [PMID 28796254]; MAPK8IP3 (IntAct/BioGRID) [PMID 25640309]; MCM3 (BioGRID) [PMID 15766559]; MCM8 (BioGRID) [PMID 23401855]; MCM9 (BioGRID) [PMID 23401855]; MCPH1 (BioGRID) [PMID 19549900, 20107607, 32735676]; MDC1 (BIND/IntAct/DIP/BioGRID) [PMID 16186822, 28973861]; MIDEAS (IntAct/BioGRID) [PMID 26496610]; MLF1 (IntAct) [PMID 25036637]; MMS22L (BioGRID) [PMID 27797818]; MND1 (BioGRID) [PMID 17639080]; MORF4L1 (IntAct/BioGRID) [PMID 20332121, 21466675, 22193777]; MSH2 (BioGRID/HPRD) [PMID 15064730]; MSH4 (BioGRID) [PMID 11950880, 15489243]; MSH6 (BioGRID) [PMID 15064730]; MYCBP2 (BioGRID) [PMID 33961781]; MYH11 (IntAct/BioGRID) [PMID 26496610].
RAD51 interacts with NABP2 (IntAct) [PMID 18449195]; NAF1 (IntAct/BioGRID) [PMID 26496610]; NAT2 (IntAct/BioGRID) [PMID 25640309]; NBN (BioGRID) [PMID 22325354]; NCL (BioGRID) [PMID 16600179]; NELFB (IntAct/BioGRID) [PMID 25640309]; NINL (BioGRID) [PMID 26485645]; NMRAL1 (BioGRID) [PMID 31796584]; NSD3 (IntAct/BioGRID) [PMID 25640309]; NXF1 (IntAct/BioGRID) [PMID 21988832]; PALB2 (IntAct/DIP/BioGRID) [PMID 16793542, 19369211, 19584259, 20332121, 20871615, 20871616 and 11 more]; PARPBP (BioGRID) [PMID 22153967]; PCNA (DIP/BioGRID) [PMID 18562274, 25893307, 27694619]; PCSK1N (IntAct/BioGRID) [PMID 25640309]; PDS5B (IntAct/BioGRID) [PMID 22293751, 27924011]; PFN1 (IntAct/BioGRID) [PMID 19338310]; PHF21A (BioGRID) [PMID 34709266]; PIAS1 (BioGRID) [PMID 24046452, 35061896]; PIAS4 (BioGRID) [PMID 24046452]; PLK1 (BioGRID) [PMID 22325354, 24835992]; PML (BioGRID) [PMID 21998700]; POLA1 (BioGRID) [PMID 28757209]; POLD1 (BioGRID) [PMID 28757209]; POLK (IntAct/BioGRID) [PMID 26496610]; POLN (BioGRID) [PMID 19995904].
RAD51 interacts with POLQ (IntAct/DIP) [PMID 25642963]; POLR2A (DIP) [PMID 18562274]; POLR2B (DIP) [PMID 18562274]; POLR2C (DIP) [PMID 18562274]; POLR2D (DIP) [PMID 18562274]; POLR2E (DIP) [PMID 18562274]; POLR2G (DIP) [PMID 18562274]; POLR2I (DIP) [PMID 18562274]; PPP3CB (IntAct/BioGRID) [PMID 26496610]; PRSS1 (IntAct/BioGRID) [PMID 24981860]; PSMC3IP (BioGRID) [PMID 17639080]; PTEN (BioGRID) [PMID 31320611]; RAB5C (IntAct/BioGRID) [PMID 26496610]; RAD18 (BioGRID) [PMID 19396164, 25893307]; RAD51AP1 (IntAct/DIP/BioGRID/HPRD) [PMID 9396801, 16920159, 16990250, 17996711, 20871616, 21307306 and 3 more]; RAD51AP2 (BioGRID/HPRD) [PMID 16990250]; RAD51B (BioGRID/HPRD) [PMID 12427746, 15065660, 16395335, 33961781]; RAD51C (IntAct/BioGRID/HPRD) [PMID 15065660, 16395335, 24141787]; RAD51D (BioGRID/HPRD) [PMID 15065660, 16395335]; RAD52 (IntAct/DIP/BioGRID/HPRD) [PMID 8550550, 9826763, 9837724, 10212258, 10448035, 12750383 and 5 more]; RAD54B (BioGRID/HPRD) [PMID 10851248, 16428451, 18718930]; RAD54L (IntAct/HPRD) [PMID 12205100, 28864920]; RAD54L2 (BioGRID) [PMID 35061896]; RBBP8 (IntAct/DIP) [PMID 19369211]; RCOR1 (BioGRID) [PMID 34709266].
RAD51 interacts with RECQL4 (IntAct/DIP) [PMID 18562274]; RECQL5 (IntAct/DIP/BioGRID) [PMID 18562274, 20348101, 22645136]; RELA (BioGRID) [PMID 20890127]; RFWD3 (BioGRID) [PMID 28575658]; RMI1 (IntAct) [PMID 23509288]; RNASEH2A (IntAct/BioGRID) [PMID 26496610, 30560944]; RNF115 (BioGRID) [PMID 28536406]; RNF180 (BioGRID) [PMID 34998818]; RNF20 (BioGRID) [PMID 37230987]; RPA1 (IntAct/DIP/BioGRID/HPRD) [PMID 9826763, 12077133, 18515800, 19338310, 19369211]; RPA2 (IntAct/BioGRID) [PMID 9826763, 15929725, 19338310]; RPA3 (IntAct/BioGRID) [PMID 19338310]; RPL31 (IntAct/BioGRID) [PMID 24981860]; RPS19 (IntAct/BioGRID) [PMID 24981860]; RPS4X (IntAct/BioGRID) [PMID 24981860]; RTEL1 (BioGRID) [PMID 26496610]; SEM1 (BioGRID) [PMID 26833090, 28976962]; SERPINB12 (IntAct/BioGRID) [PMID 24981860]; SETD2 (BioGRID) [PMID 24931610]; SFR1 (IntAct/BioGRID) [PMID 21252223]; SGO1 (IntAct/BioGRID) [PMID 26496610]; SIRT2 (IntAct/BioGRID) [PMID 25640309]; SLC33A1 (IntAct/BioGRID) [PMID 26496610]; SLC51A (BioGRID) [PMID 26496610]; SNRPB (BioGRID) [PMID 34768043].
RAD51 interacts with SNRPD1 (BioGRID) [PMID 34768043]; SNRPD3 (BioGRID) [PMID 34768043]; SNX32 (IntAct/BioGRID) [PMID 28514442, 33961781]; SP1 (BioGRID) [PMID 18769160]; SPIDR (IntAct/BioGRID) [PMID 23509288]; SPRTN (BioGRID) [PMID 33567341]; SPTA1 (BioGRID) [PMID 16889989]; SQSTM1 (BioGRID) [PMID 27391408, 28796254, 32588736]; ST14 (IntAct/BioGRID) [PMID 25640309]; SUMO1 (IntAct/DIP/BioGRID/HPRD) [PMID 8812453, 10666456, 19956565, 24046452]; SUMO2 (IntAct/DIP/BioGRID) [PMID 19956565]; SWI5 (IntAct/BioGRID) [PMID 21252223, 23754376]; SWSAP1 (IntAct/BioGRID) [PMID 21965664, 30926776]; TAPT1 (BioGRID) [PMID 26496610]; TDG (BioGRID) [PMID 35061896]; TEAD1 (IntAct/BioGRID) [PMID 26186194, 28514442, 33961781]; TERF2IP (BioGRID) [PMID 15316005]; TFF1 (IntAct/BioGRID) [PMID 25640309]; TFPT (BioGRID) [PMID 33961781]; TGFB1 (BioGRID) [PMID 27684187]; TIMM13 (IntAct/BioGRID) [PMID 17353931]; TIPARP (BioGRID) [PMID 35439318]; TOP3B (BioGRID) [PMID 35748872]; TOPBP1 (BioGRID) [PMID 26811421]; TOPORS (BioGRID) [PMID 35061896].
RAD51 interacts with TP53 (IntAct/BioGRID/HPRD) [PMID 8617246, 9380510, 11002423, 11948396, 12606585, 12750285 and 5 more]; TP53BP1 (BioGRID) [PMID 17984114]; TPT1 (BioGRID) [PMID 28846114]; TRIM36 (BioGRID) [PMID 36058131]; TSGA10IP (BioGRID) [PMID 33961781]; TUBA1A (BioGRID) [PMID 28613254]; TUBA1B (IntAct/BioGRID) [PMID 24981860]; TUBG1 (BioGRID) [PMID 15897881, 25499220]; TUBGCP2 (IntAct/BioGRID) [PMID 26496610]; UBE2I (DIP/BioGRID/HPRD) [PMID 8610150, 8921390, 24046452, 35061896]; UBQLN1 (BioGRID) [PMID 25416956]; UCHL3 (BioGRID) [PMID 27941124, 31113933]; UGDH (IntAct/BioGRID) [PMID 21988832]; UGGT1 (IntAct/BioGRID) [PMID 26496610]; UHRF2 (IntAct/BioGRID) [PMID 21952639]; UIMC1 (IntAct) [PMID 17525340]; ULK1 (BioGRID) [PMID 28796254]; UMPS (IntAct/BioGRID) [PMID 25640309]; USP10 (IntAct/BioGRID) [PMID 25640309]; USP21 (BioGRID) [PMID 28743957]; VASP (BioGRID) [PMID 21398369]; VIM (IntAct/BioGRID/HPRD) [PMID 16169070]; WDR48 (BioGRID) [PMID 27239033]; WRN (IntAct/DIP/BioGRID) [PMID 17118963, 18562274]; XPO1 (IntAct/DIP/BioGRID) [PMID 24013206].
RAD51 interacts with XRCC2 (BioGRID/HPRD) [PMID 15065660, 15123651, 16395335, 19327148, 20189471]; XRCC3 (IntAct/BioGRID/HPRD) [PMID 9660962, 11842113, 15065660, 16395335, 17302439, 28864920]; ZDHHC17 (IntAct/BioGRID) [PMID 24705354].
RAD51 is in a complex with BABAM2 (IntAct/CORUM) [PMID 12442171, 12485996, 14636569, 14681455, 16707425, 24832651]; BARD1 (IntAct/CORUM) [PMID 12442171, 12485996, 14636569, 14681455, 16707425, 24832651 and 1 more]; BLM (CORUM) [PMID 15064730]; BRCA1 (IntAct/CORUM) [PMID 9008167, 12442171, 12485996, 14636569, 14681455, 16707425 and 2 more]; BRCA2 (IntAct/CORUM) [PMID 12442171, 12485996, 14636569, 14681455, 16707425, 24832651]; BRCC3 (IntAct/CORUM) [PMID 12442171, 12485996, 14636569, 14681455, 16707425, 24832651]; MSH2 (CORUM) [PMID 15064730]; MSH6 (CORUM) [PMID 15064730]; TP53 (CORUM) [PMID 15064730]; XRCC2 (CORUM) [PMID 15123651].